Organism: Homo sapiens
Source: GenCC gene-disease validity submissions

Shown not to apply (1):
- FUT6: no known disease relationship (autosomal recessive, Ambry Genetics)

Disease: fucosyltransferase 6 deficiency
Identifier: MONDO:0013462
